Organism: Candida parapsilosis CDC317
Source: Gene Ontology annotations
Aspect: molecular function
Evidence codes: IEA electronic annotation

Genes annotated directly: enables, IEA (17):
TPK1 PKC1 IPL1 MEC1 GIN4 PKH3 TPK2 CPAR2_803300 SHA3 RIO2 HRK1 KIN3 RAD53 CPAR2_301160 CST20 CPAR2_207040 CPAR2_602210

Further genes annotated to more specific terms (6):
MKC1, HOG1, CPAR2_405120, SSK2, CEK2, CPAR2_301780

GO term: protein serine/threonine kinase activity
Catalysis of the reactions: ATP + protein serine = ADP + protein serine phosphate, and ATP + protein threonine = ADP + protein threonine phosphate.
Identifier: GO:0004674
Parent terms: is a protein kinase activity
Child terms with annotated genes: cyclin-dependent protein serine/threonine kinase activity (1); MAP kinase activity (2); ribosomal protein S6 kinase activity (1); MAP kinase kinase kinase kinase activity (1); RNA polymerase II CTD heptapeptide repeat kinase activity (3); histone H3S10 kinase activity (1)
